gga-miR-6566-5p
Gallus gallus, miRDB v6.0

Method: targets predicted by MirTarget, scored from 50 to 100; a score above 80 is most likely real

Predicted targets, score 80 to 90 (2):
ARMC8, NFATC1
